# Sneddon syndrome

Organism: Homo sapiens
Source: Orphanet rare diseases and associated genes

Sneddon's syndrome (SS) is a rare non-inflammatory thrombotic vasculopathy characterized by the combination of cerebrovascular disease with livedo racemosa.

Associated genes (1):
- ADA2 (adenosine deaminase 2): disease-causing germline mutation(s) (loss of function), PMID:25075847 PMID:25551694

Identifier: ORPHA:820
Parent terms: is a Rare genetic vascular disease; is a Rare central nervous system and retinal vascular disease; is a Other acquired skin disease; is a Systemic autoimmune disease; is a Non-inflammatory vasculopathy
